Mature astrocyte, Undefined
Homo sapiens, CellMarker 2.0

Cell Ontology: CL:0002627
Papers: Mapping cis-regulatory chromatin contacts in neural cells links neuropsychiatric disorder risk variants to target genes. Nature genetics 2019 (PMID 31367015)
Tissue: Undefined
Condition: normal

Marker genes (2):
- TOP2A (DNA topoisomerase II alpha): experiment (PMID 31367015)
- TNC (tenascin C): experiment (PMID 31367015)
